Disease: Noncompaction cardiomyopathy
Species: Homo sapiens
Database: DisGeNET, all sources
UMLS: C1839832
Class: Disease or Syndrome

Score 0.1 to 0.3 (10):
MYBPC3 TTN DNAJC19 DTNA SDHA SDHB SDHD SDHAF1 RNU4ATAC TTN-AS1

Score below 0.1, mostly text-mined (7):
- ACE (angiotensin I converting enzyme)
- DES (desmin)
- MYH7 (myosin heavy chain 7)
- CSRP3 (cysteine and glycine rich protein 3)
- NUMB (NUMB endocytic adaptor protein)
- NUMBL (NUMB like endocytic adaptor protein)
- HCN4 (hyperpolarization activated cyclic nucleotide gated potassium channel 4)
